# Vitiligo

Organism: Homo sapiens
Source: miEAA, MNDR precursor

microRNAs (548):
hsa-mir-660 hsa-mir-301b hsa-mir-128-1 hsa-mir-323a hsa-mir-513b hsa-mir-374a hsa-mir-125b-1 hsa-mir-378g hsa-mir-362 hsa-mir-510 hsa-mir-1915 hsa-mir-941-4 hsa-mir-20a hsa-mir-329-2 hsa-mir-647 hsa-mir-519d hsa-mir-630 hsa-mir-1256 hsa-mir-526a-1 hsa-mir-133b hsa-mir-124-1 hsa-mir-485 hsa-mir-602 hsa-mir-384 hsa-mir-520d
hsa-mir-376a-1 hsa-mir-15a hsa-mir-494 hsa-mir-194-1 hsa-mir-650 hsa-mir-557 hsa-mir-574 hsa-mir-27a hsa-mir-629 hsa-mir-508 hsa-mir-938 hsa-mir-575 hsa-mir-181a-2 hsa-mir-505 hsa-mir-512-1 hsa-mir-516a-1 hsa-mir-28 hsa-mir-10b hsa-mir-124-2 hsa-mir-503 hsa-mir-138-2 hsa-mir-92a-1 hsa-mir-523 hsa-mir-548d-1 hsa-mir-583
hsa-mir-409 hsa-mir-181a-1 hsa-mir-548a-3 hsa-mir-484 hsa-mir-33b hsa-mir-577 hsa-mir-300 hsa-mir-127 hsa-mir-520c hsa-mir-1260a hsa-mir-451a hsa-mir-211 hsa-mir-346 hsa-mir-381 hsa-mir-154 hsa-mir-1302-8 hsa-mir-1302-4 hsa-mir-3130-1 hsa-mir-7-1 hsa-mir-199b hsa-mir-3179-2 hsa-mir-658 hsa-mir-1231 hsa-mir-548a-1 hsa-mir-335
hsa-mir-217 hsa-mir-9-3 hsa-mir-492 hsa-mir-564 hsa-mir-518b hsa-mir-331 hsa-mir-548a-2 hsa-mir-617 hsa-mir-518a-1 hsa-mir-106a hsa-mir-150 hsa-mir-200b hsa-mir-570 hsa-mir-378e hsa-mir-675 hsa-let-7c hsa-mir-1302-3 hsa-mir-1275 hsa-mir-23b hsa-mir-18b hsa-mir-498 hsa-mir-612 hsa-mir-100 hsa-mir-519a-2 hsa-mir-16-1
hsa-mir-448 hsa-mir-1245a hsa-mir-1285-2 hsa-mir-933 hsa-mir-662 hsa-mir-181b-2 hsa-mir-378d-2 hsa-mir-190a hsa-mir-148b hsa-mir-367 hsa-mir-1296 hsa-mir-433 hsa-mir-30b hsa-mir-135a-2 hsa-mir-516b-1 hsa-mir-542 hsa-mir-101-1 hsa-mir-487a hsa-mir-323b hsa-mir-337 hsa-mir-1271 hsa-mir-320c-1 hsa-mir-1247 hsa-mir-522 hsa-mir-922
hsa-let-7d hsa-mir-593 hsa-mir-601 hsa-mir-1181 hsa-mir-103a-1 hsa-mir-616 hsa-mir-516a-2 hsa-mir-210 hsa-mir-7-3 hsa-mir-376b hsa-mir-483 hsa-mir-153-2 hsa-mir-133a-2 hsa-mir-92b hsa-mir-129-2 hsa-mir-1302-7 hsa-mir-30d hsa-mir-610 hsa-mir-34a hsa-mir-320c-2 hsa-mir-107 hsa-mir-19b-1 hsa-mir-497 hsa-mir-377 hsa-mir-1286
hsa-mir-1323 hsa-mir-452 hsa-mir-600 hsa-mir-302e hsa-mir-590 hsa-mir-449a hsa-mir-340 hsa-mir-378c hsa-mir-3196 hsa-mir-188 hsa-mir-638 hsa-mir-9-1 hsa-mir-135b hsa-mir-455 hsa-mir-595 hsa-mir-941-3 hsa-mir-96 hsa-mir-18a hsa-mir-93 hsa-mir-718 hsa-mir-3940 hsa-mir-551a hsa-mir-552 hsa-mir-490 hsa-mir-32
hsa-mir-29c hsa-mir-1184-1 hsa-mir-873 hsa-mir-196a-1 hsa-mir-216a hsa-mir-1-1 hsa-mir-1972-1 hsa-mir-376a-2 hsa-mir-598 hsa-mir-371a hsa-mir-375 hsa-mir-29b-2 hsa-mir-767 hsa-mir-378b hsa-mir-195 hsa-mir-1245b hsa-mir-130b hsa-mir-509-1 hsa-mir-520f hsa-mir-627 hsa-mir-218-2 hsa-mir-450b hsa-mir-30c-2 hsa-mir-663a hsa-mir-132
hsa-mir-302b hsa-mir-30c-1 hsa-mir-499a hsa-mir-545 hsa-mir-509-3 hsa-mir-941-1 hsa-mir-513a-1 hsa-mir-550a-2 hsa-mir-942 hsa-mir-520a hsa-mir-20b hsa-mir-378d-1 hsa-mir-145 hsa-mir-185 hsa-mir-3179-1 hsa-mir-539 hsa-mir-200a hsa-mir-24-1 hsa-mir-149 hsa-mir-1266 hsa-mir-635 hsa-mir-450a-1 hsa-mir-3148 hsa-mir-190b hsa-mir-224
hsa-mir-519c hsa-mir-1471 hsa-mir-136 hsa-mir-640 hsa-mir-106b hsa-mir-147a hsa-let-7f-1 hsa-mir-622 hsa-mir-874 hsa-mir-548b hsa-mir-1229 hsa-mir-92a-2 hsa-mir-582 hsa-mir-128-2 hsa-mir-105-1 hsa-mir-1258 hsa-mir-29a hsa-mir-1302-1 hsa-mir-23a hsa-mir-491 hsa-mir-520h hsa-mir-520e hsa-mir-628 hsa-mir-125b-2 hsa-mir-1224
hsa-mir-383 hsa-mir-144 hsa-mir-449c hsa-mir-31 hsa-mir-124-3 hsa-mir-659 hsa-mir-1227 hsa-mir-544b hsa-mir-646 hsa-mir-298 hsa-mir-345 hsa-mir-514a-2 hsa-mir-302c hsa-mir-424 hsa-mir-642a hsa-let-7b hsa-mir-488 hsa-mir-365b hsa-mir-1302-2 hsa-mir-1322 hsa-mir-506 hsa-mir-101-2 hsa-mir-766 hsa-mir-515-1 hsa-mir-1-2
hsa-mir-194-2 hsa-mir-155 hsa-mir-1249 hsa-mir-550b-2 hsa-mir-1207 hsa-mir-592 hsa-mir-2355 hsa-mir-200c hsa-mir-624 hsa-mir-363 hsa-mir-4257 hsa-mir-521-1 hsa-mir-208b hsa-mir-202 hsa-mir-655 hsa-mir-514a-3 hsa-mir-1305 hsa-mir-661 hsa-mir-502 hsa-mir-296 hsa-mir-140 hsa-mir-326 hsa-mir-191 hsa-mir-711 hsa-mir-501
hsa-mir-611 hsa-mir-3179-3 hsa-mir-422a hsa-mir-103b-2 hsa-mir-1287 hsa-mir-146a hsa-mir-130a hsa-mir-1183 hsa-mir-3163 hsa-mir-1246 hsa-mir-139 hsa-mir-633 hsa-mir-17 hsa-mir-569 hsa-mir-19b-2 hsa-mir-499b hsa-mir-591 hsa-mir-208a hsa-mir-520b hsa-mir-517a hsa-mir-3151 hsa-mir-885 hsa-mir-1909 hsa-mir-760 hsa-mir-320a
hsa-mir-382 hsa-mir-603 hsa-mir-571 hsa-mir-30a hsa-mir-527 hsa-mir-432 hsa-mir-548d-2 hsa-mir-489 hsa-mir-3186 hsa-mir-365a hsa-mir-218-1 hsa-mir-454 hsa-mir-520g hsa-mir-663b hsa-mir-518f hsa-mir-619 hsa-mir-632 hsa-mir-216b hsa-mir-26a-1 hsa-mir-519b hsa-mir-4306 hsa-mir-500b hsa-let-7e hsa-mir-1299 hsa-mir-99b
hsa-mir-181d hsa-mir-187 hsa-mir-608 hsa-mir-197 hsa-mir-421 hsa-mir-637 hsa-mir-329-1 hsa-mir-410 hsa-mir-599 hsa-mir-320b-1 hsa-mir-769 hsa-mir-548c hsa-mir-330 hsa-mir-512-2 hsa-mir-1302-6 hsa-mir-138-1 hsa-mir-765 hsa-mir-511 hsa-mir-614 hsa-mir-1273c hsa-mir-1179 hsa-mir-16-2 hsa-mir-519a-1 hsa-mir-550a-3 hsa-mir-122
hsa-mir-33a hsa-mir-146b hsa-mir-129-1 hsa-mir-27b hsa-mir-526a-2 hsa-mir-625 hsa-mir-654 hsa-mir-493 hsa-mir-664a hsa-let-7g hsa-mir-2110 hsa-mir-1180 hsa-mir-1303 hsa-mir-103b-1 hsa-mir-450a-2 hsa-mir-744 hsa-mir-199a-2 hsa-mir-507 hsa-mir-1290 hsa-mir-429 hsa-mir-671 hsa-mir-186 hsa-mir-151b hsa-mir-222 hsa-mir-524
hsa-mir-636 hsa-mir-15b hsa-mir-572 hsa-let-7f-2 hsa-mir-95 hsa-mir-203a hsa-mir-212 hsa-mir-500a hsa-mir-423 hsa-mir-1236 hsa-mir-1301 hsa-mir-7-2 hsa-let-7a-3 hsa-mir-142 hsa-mir-320e hsa-mir-320b-2 hsa-mir-431 hsa-mir-369 hsa-mir-103a-2 hsa-mir-25 hsa-mir-567 hsa-mir-324 hsa-mir-193a hsa-mir-486-1 hsa-mir-141
hsa-mir-30e hsa-mir-589 hsa-mir-133a-1 hsa-mir-642b hsa-mir-126 hsa-mir-550b-1 hsa-mir-378i hsa-mir-518a-2 hsa-mir-34c hsa-mir-1285-1 hsa-mir-181b-1 hsa-mir-223 hsa-mir-299 hsa-mir-99a hsa-mir-544a hsa-mir-148a hsa-mir-513c hsa-mir-1469 hsa-mir-1827 hsa-mir-205 hsa-mir-24-2 hsa-mir-514a-1 hsa-mir-370 hsa-mir-374b hsa-mir-198
hsa-mir-758 hsa-mir-196b hsa-mir-328 hsa-mir-621 hsa-mir-935 hsa-mir-182 hsa-mir-143 hsa-mir-648 hsa-mir-214 hsa-mir-9-2 hsa-mir-302f hsa-mir-325 hsa-mir-1233-2 hsa-mir-1293 hsa-mir-378h hsa-mir-504 hsa-mir-302d hsa-mir-339 hsa-mir-204 hsa-mir-425 hsa-mir-320d-2 hsa-mir-2861 hsa-mir-516b-2 hsa-mir-1297 hsa-mir-378a
hsa-mir-495 hsa-mir-532 hsa-mir-657 hsa-mir-181c hsa-mir-105-2 hsa-mir-301a hsa-mir-449b hsa-mir-135a-1 hsa-let-7i hsa-mir-199a-1 hsa-mir-605 hsa-mir-584 hsa-mir-518c hsa-mir-29b-1 hsa-mir-517c hsa-mir-192 hsa-mir-708 hsa-mir-550a-1 hsa-mir-152 hsa-mir-98 hsa-mir-521-2 hsa-mir-22 hsa-mir-19a hsa-mir-342 hsa-mir-151a
hsa-mir-668 hsa-mir-125a hsa-mir-378f hsa-mir-147b hsa-mir-10a hsa-mir-379 hsa-mir-193b hsa-mir-372 hsa-mir-26a-2 hsa-mir-373 hsa-mir-519e hsa-mir-34b hsa-mir-596 hsa-mir-376c hsa-mir-1302-5 hsa-mir-513a-2 hsa-mir-451b hsa-mir-320d-1 hsa-mir-221 hsa-mir-641 hsa-mir-3130-2 hsa-mir-215 hsa-mir-615 hsa-mir-297 hsa-mir-1202
hsa-mir-411 hsa-mir-509-2 hsa-mir-183 hsa-mir-515-2 hsa-mir-526b hsa-mir-361 hsa-mir-518e hsa-mir-1233-1 hsa-mir-26b hsa-mir-302a hsa-mir-1234 hsa-let-7a-2 hsa-mir-338 hsa-mir-134 hsa-mir-525 hsa-mir-561 hsa-mir-652 hsa-mir-153-1 hsa-mir-21 hsa-let-7a-1 hsa-mir-1228 hsa-mir-487b hsa-mir-944
